Organism: Caenorhabditis elegans
Source: WormEnrichr library GO Biological Process AutoRIF Predicted zscore
Set type: genes predicted for the term from their co-expression with genes already linked to it

Genes (200):
aex-3 afd-1 apb-1 apl-1 arrd-25 asd-2 atgp-1 B0198.3 bam-2 C02B10.3 C05A9.2 C05E11.3 C11E4.6 C16H3.3 C17H11.6 C29H12.6 C33D9.6 C35E7.4 camt-1 ceh-20 cey-1 cnb-1 cpna-5 csnk-1 cst-1
daf-19 daf-5 dct-1 ddr-2 dep-1 dgn-1 dip-2 dlg-1 dlk-1 dsh-1 efn-2 egal-1 egl-19 egl-30 egl-44 elt-3 ephx-1 epn-1 exc-7 F10G8.8 F11D5.1 F14B8.5 F20C5.6 F26F12.3 F28C1.3
F33G12.6 F38B6.6 F40B5.2 F42C5.9 F43B10.1 F52G3.1 F54E4.3 F57A8.1 F57G12.1 fbxl-1 flcn-1 fln-2 fmil-1 frm-3 frm-7 ftt-2 gar-3 gid-2 gmeb-1 gpb-1 gpcp-1 grk-1 hda-4 hif-1 hlb-1
hlh-30 iff-2 inx-1 inx-5 jmjd-3.1 jph-1 K02A6.3 K05F1.6 K09F5.6 K10C3.4 kal-1 kin-2 kin-20 klc-2 kpc-1 ldb-1 let-526 let-60 lin-1 lin-14 lin-17 lin-59 M02E1.1 mab-31 madd-2
magu-2 magu-4 mig-10 miz-1 ncl-1 ncx-3 ndrr-2 nhr-1 nhr-100 nhr-14 nhr-3 nhr-4 nhr-40 nhx-4 nlr-1 nsy-1 pac-1 pes-4 pha-4 pitp-1 plc-1 plx-2 pmk-3 pptr-1 pqn-18
pqn-53 pros-1 ptp-1 ptp-3 puf-9 R03H10.2 R04E5.8 rgl-1 rho-1 rig-1 rig-3 rsbp-1 rsf-1 scd-1 sdn-1 sek-1 sem-4 set-19 shn-1 skr-19 slo-1 sma-9 smp-1 snf-1 soc-2
somi-1 spc-1 spv-1 sqst-1 sup-12 sup-37 syd-2 syd-9 syx-2 T13H5.1 T14B1.1 T19C3.4 T28D6.4 tag-196 tax-6 tmem-184 toca-1 toe-4 tpa-1 ttbk-7 ttx-1 ttyh-1 unc-1 unc-103 unc-108
unc-115 unc-129 unc-16 unc-43 unc-44 unc-53 unc-64 unc-70 unc-73 unc-83 vab-3 vhp-1 W03G11.4 W06H8.6 wrk-1 Y43F8C.3 Y54G2A.26 Y64G10A.7 Y97E10AR.1 zag-1 ZC190.4 ZC443.3 zfh-2 zfp-1 ZK287.1

Gene list: positive regulation of cytoplasmic transport (GO:1903651)
